microRNA set: AC091729.9
Species: Homo sapiens
Database: miEAA, NPInter mature

microRNAs (45):
- hsa-miR-6893-3p
- hsa-miR-3129-5p
- hsa-miR-4500
- hsa-miR-4458
- hsa-miR-302b-3p
- hsa-miR-134-5p
- hsa-miR-152-3p
- hsa-miR-373-3p
- hsa-miR-93-3p
- hsa-miR-301a-3p
- hsa-miR-18b-5p
- hsa-miR-130b-3p
- hsa-miR-526b-3p
- hsa-miR-370-3p
- hsa-miR-520c-3p
- hsa-miR-372-3p
- hsa-miR-365a-3p
- hsa-miR-582-3p
- hsa-miR-520a-5p
- hsa-miR-454-3p
- hsa-miR-106b-3p
- hsa-miR-520e-3p
- hsa-miR-520d-5p
- hsa-miR-365b-3p
- hsa-miR-519d-3p
- hsa-miR-301b-3p
- hsa-miR-324-3p
- hsa-miR-520b-3p
- hsa-miR-130a-3p
- hsa-miR-106a-3p
- hsa-miR-302e
- hsa-miR-4735-5p
- hsa-miR-199b-5p
- hsa-miR-199a-5p
- hsa-miR-144-3p
- hsa-miR-20b-3p
- hsa-miR-302d-3p
- hsa-miR-4295
- hsa-miR-18a-3p
- hsa-miR-3666
- hsa-miR-3118
- hsa-miR-302a-3p
- hsa-miR-665
- hsa-miR-184
- hsa-miR-328-3p
